Compound: norfenfluramine
Species: Homo sapiens
Database: Probes & Drugs

Targets (5):
- HTR2B (5-hydroxytryptamine receptor 2B): agonist; biochemical pActivity 7.3
- HTR2C (5-hydroxytryptamine receptor 2C): biochemical pActivity 7.12
- HTR2A (5-hydroxytryptamine receptor 2A): biochemical pActivity 6.65
- SLC6A4 (solute carrier family 6 member 4): biochemical pActivity 6.98
- SLC6A3 (solute carrier family 6 member 3): biochemical pActivity 5.72
